Organism: Homo sapiens
Source: Orphanet rare diseases and associated genes

Associated genes (1):
- TAT (tyrosine aminotransferase): disease-causing germline mutation(s) (loss of function), PMID:1357662

Disease: Tyrosinemia type 2
A rare inborn error of tyrosine metabolism characterized by hypertyrosinemia with oculocutaneous manifestations and, in some cases, intellectual deficit.
Identifier: ORPHA:28378
Parent terms: is a Disorder of tyrosine metabolism; is a Autosomal recessive disease with focal palmoplantar keratoderma as a major feature; is a Rare syndromic intellectual disability without multiple congenital anomalies/dysmorphic syndrome; is a Rare genetic disorder with corneal involvement as a major feature; is a Rare disorder with corneal involvement as a major feature
